antennal lobe projection neuron vPN
Drosophila melanogaster, FlyBase phenotype annotations (phenotypic class, or the anatomical structure affected)

Antennal lobe projection neuron that derives from the ventral antennal lobe neuroblast.

Identifier: FBbt:00067351
Synonyms: vPN
Parent terms: is a antennal lobe projection neuron; is a BAla1 lineage neuron
Child terms with annotated genes: uniglomerular antennal lobe projection neuron vPN (4); adult antennal lobe projection neuron vPN (5)

Genes whose perturbation gives this phenotype (3):
- lola (longitudinals lacking): lola<e76> (cell autonomous, somatic clone) PMID:17634136
- SMC1 (Structural maintenance of chromosomes 1): SMC1<LL01162> (somatic clone) PMID:18267091
- ct (cut): ct<db3> PMID:17276922; ct<C145> (somatic clone) PMID:17276922

Further genes annotated to more specific terms (3):
- drl (derailed)
- Lim1 (LIM homeobox 1)
- Toll-6 (Toll-6)
